decaprenyldihydroxybenzoate methyltransferase activity (GO:0044595)
Homo sapiens, miEAA, GO Annotations indirect mature

microRNAs (3):
- hsa-miR-16-5p
- hsa-miR-192-5p
- hsa-miR-215-5p
